Tal-1alpha:E47
Homo sapiens, Harmonizome dataset MotifMap Predicted Transcription Factor Targets

Set type: transcription factor
Association: target gene-transcription factor associations predicted using known transcription factor binding site motifs
Measurement: association by computational motif search

Genes (77):
LOC400927, SPATA17, UBXN10, ATOH7, MAP3K7CL, HOXD-AS2, STAC2, SYNPR, LY6G5B, CHD9, OR52Z1, NPS, WWC1, MRPL24, SCUBE1, GABRB1, SMAD3, MBNL2, PDE2A, COQ8B, ELAVL4, PLCB1, NEK2, ADCYAP1, NPR2,
NHSL3, CSNK2B, MIR18B, FAM78B, TBR1, ZC3H3, TRPM3, DDOST, NSG2, MAST1, EBF3, ABHD14B, IL5RA, STAG2, CADM2, WASF2, BMP1, MIR124-2, RALGAPA2, MEX3A, KIRREL2, MIR1305, KLHL35, VWA5B1, BLCAP,
EPSTI1, LINC02898, ZBTB38, HIVEP3, SMIM20, MIR1284, FHIP2A, INKA1, TRAF3, SMARCAD1, ATPAF2, DLL4, TRIQK, PKIA, DYNC1I2, UBE2M, EPHB4, CDC25B, PLCL2, MRPL58, DUS4L, UBALD1, COL1A2, FKBP15, PSMB4,
CDH23, TJAP1
